Organism: Bos taurus
Source: Gene Ontology annotations
Aspect: molecular function
Evidence codes: IEA electronic annotation; ISS sequence or structural similarity

Genes annotated directly (1):
- SLC26A11 (solute carrier family 26 member 11): enables, ISS; IEA

Genes annotated directly: enables, IEA (9):
- SLC4A1 (solute carrier family 4 member 1)
- SLC4A10 (solute carrier family 4 member 10)
- SLC4A2 (solute carrier family 4 member 2)
- SLC4A3 (solute carrier family 4 member 3)
- SLC4A4 (solute carrier family 4 member 4)
- SLC4A5 (solute carrier family 4 member 5)
- SLC4A7 (solute carrier family 4 member 7)
- SLC4A8 (solute carrier family 4 member 8)
- SLC4A9 (solute carrier family 4 member 9)

Further genes annotated to more specific terms (95):
A0A3Q1MAH7, ANO1, ANO2, ANO5, ANO8, BEST1, BEST2, BEST3, BEST4, CFTR, CLCA1, CLCA2, CLCA3, CLCA4, CLCC1, CLCN1, CLCN2, CLCN3, CLCN4, CLCN5, CLCN6, CLCN7, CLCNK, CLIC1, CLIC2,
CLIC4, CLIC5, E1BHC0, GABRA1, GABRA3, GABRA5, GABRB1, GABRB2, GABRB3, GABRG2, GABRP, GABRQ, GABRR2, GABRR3, GLRA1, GLRA3, GLRA4, GLRB, GPHR, LOC784768, LRRC8A, LRRC8B, LRRC8C, LRRC8E, MCOLN1,
PACC1, SLC12A1, SLC12A2, SLC12A3, SLC12A4, SLC12A5, SLC12A6, SLC12A7, SLC12A8, SLC12A9, SLC17A3, SLC17A6, SLC17A7, SLC18A2, SLC19A1, SLC1A1, SLC25A14, SLC26A10, SLC26A2, SLC26A3, SLC26A4, SLC26A5, SLC26A7, SLC26A8, SLC39A14,
SLC5A5, SLC5A6, SLC6A1, SLC6A11, SLC6A12, SLC6A13, SLC6A2, SLC6A3, SLC6A4, SLC6A6, SLC6A8, TMC4, TMEM87A, TTYH1, TTYH2, TTYH3, UCP2, VDAC1, VDAC2, VDAC3

GO term: monoatomic anion transmembrane transporter activity
Enables the transfer of a negatively charged ion from one side of a membrane to the other.
Identifier: GO:0008509
Synonyms: anion transporter activity
Parent terms: is a monoatomic ion transmembrane transporter activity
Child terms with annotated genes: monoatomic anion channel activity (65); folate:monoatomic anion antiporter activity (1); chloride transmembrane transporter activity (86); iodide transmembrane transporter activity (4); monoatomic anion:monoatomic cation symporter activity (22); bicarbonate:monoatomic anion antiporter activity (13)
